GO term: mitotic actomyosin contractile ring contraction
Species: Candida albicans SC5314
Database: Gene Ontology annotations
Description: Any actomyosin contractile ring contraction that is involved in mitotic cell cycle.
Identifier: GO:1902404
Synonyms: contractile ring contraction involved in cell cycle cytokinesis involved in mitotic cell cycle; cytokinesis, actomyosin ring contraction involved in mitotic cell cycle; mitotic actomyosin contractile ring constriction
Parent terms: is a actomyosin contractile ring contraction; is a mitotic cytokinetic process
Aspect: biological process
Evidence codes: IBA biological aspect of ancestor; IEA electronic annotation

Genes annotated directly (1):
- MYO1 (myosin 1): involved in, IBA

Genes annotated directly: acts upstream of or within, IEA (4):
- CAALFM_C106700WA (uncharacterized protein)
- CAALFM_C401950WA (F-actin-capping protein subunit beta)
- CAALFM_CR01180WA (uncharacterized protein)
- TPM2 (tropomyosin)
